# fatty acid amide hydrolase activity

Organism: Gallus gallus
Source: Gene Ontology annotations
Aspect: molecular function
Evidence codes: IBA biological aspect of ancestor; IEA electronic annotation

Catalysis of the hydrolysis of a fatty acid amide to yield a fatty acid.

Genes annotated directly (5):
- LOC429098 (fatty-acid amide hydrolase 1-like): enables, IEA; IBA
- FAAH (fatty acid amide hydrolase): enables, IBA
- ASAH1 (N-acylsphingosine amidohydrolase (acid ceramidase) 1): enables, IEA
- VDHAP (fatty acid amide hydrolase): enables, IBA
- NAAA (N-acylethanolamine acid amidase): enables, IEA

Identifier: GO:0017064
Parent terms: is a hydrolase activity, acting on carbon-nitrogen (but not peptide) bonds, in linear amides
